# TG(22:5(7Z,10Z,13Z,16Z,19Z)/14:1(9Z)/22:5(7Z,10Z,13Z,16Z,19Z))

Organism: Homo sapiens
Source: Harmonizome dataset HMDB Metabolites of Enzymes
Set type: metabolite
Association: protein-metabolite associations by manual literature curation
Measurement: association by literature curation

Genes (34):
- LIPF (lipase F, gastric type)
- PNPLA3 (patatin like domain 3, 1-acylglycerol-3-phosphate O-acyltransferase)
- SLC27A1 (solute carrier family 27 member 1)
- CES1 (carboxylesterase 1)
- PLB1 (phospholipase B1)
- MOGAT1 (monoacylglycerol O-acyltransferase 1)
- LIPA (lipase A, lysosomal acid type)
- LIPG (lipase G, endothelial type)
- MOGAT3 (monoacylglycerol O-acyltransferase 3)
- LIPC (lipase C, hepatic type)
- CPT2 (carnitine palmitoyltransferase 2)
- CPT1B (carnitine palmitoyltransferase 1B)
- PNLIP (pancreatic lipase)
- LIPE (lipase E, hormone sensitive type)
- DGAT2 (diacylglycerol O-acyltransferase 2)
- MTTP (microsomal triglyceride transfer protein)
- LPL (lipoprotein lipase)
- APOB (apolipoprotein B)
- APOC3 (apolipoprotein C3)
- APOA1 (apolipoprotein A1)
- APOA4 (apolipoprotein A4)
- MGLL (monoglyceride lipase)
- PNLIPRP1 (pancreatic lipase related protein 1)
- PNPLA4 (patatin like domain 4, phospholipase and triacylglycerol lipase)
- DGAT1 (diacylglycerol O-acyltransferase 1)
- APOA5 (apolipoprotein A5)
- P4HB (prolyl 4-hydroxylase subunit beta)
- CEL (carboxyl ester lipase)
- CPT1A (carnitine palmitoyltransferase 1A)
- MOGAT2 (monoacylglycerol O-acyltransferase 2)
- CETP (cholesteryl ester transfer protein)
- APOE (apolipoprotein E)
- CD36 (CD36 molecule (CD36 blood group))
- PNLIPRP2 (pancreatic lipase related protein 2 (gene/pseudogene))

Link: http://www.hmdb.ca/metabolites/HMDB55825
